# Pyridine nucleotide-disulphide oxidoreductase, dimerisation domain

Organism: Homo sapiens
Source: Harmonizome dataset InterPro Predicted Protein Domain Annotations
Set type: protein domain
Association: protein-protein domain associations by sequence similarity to domain signatures
Measurement: association by computational motif search

Genes (7):
- AIFM1 (apoptosis inducing factor mitochondria associated 1)
- AIFM3 (AIF family member 3)
- DLD (dihydrolipoamide dehydrogenase)
- GSR (glutathione-disulfide reductase)
- TXNRD1 (thioredoxin reductase 1)
- TXNRD2 (thioredoxin reductase 2)
- TXNRD3 (thioredoxin reductase 3)

Link: https://www.ebi.ac.uk/interpro/entry/IPR004099
